# MSappaa

Organism: Caenorhabditis elegans
Source: WormBase anatomy annotations

embryonic cell

Genes expressed here (3):
- egl-18 (Putative transcription factor egl-18): WBPaper00004833
- elt-6 (Transcription factor elt-6): WBPaper00004833
- hlh-2 (Helix-loop-helix protein hlh-2): WBPaper00002826

Genes expressed here: WBPaper00040986 (12):
cdc-5L eef-1A.1 R144.3 alr-1 myrf-2 pal-1 lin-26 ceh-21 ceh-41 zip-8 C50F7.5 saeg-2

Identifier: WBbt:0006509
Parent terms: is a embryonic cell
